# ether lipid biosynthetic process (GO:0008611)

Organism: Rattus norvegicus
Source: miEAA, GO Annotations indirect mature

microRNAs (1):
rno-miR-122-5p
